Organism: Danio rerio
Source: Gene Ontology annotations
Aspect: biological process
Evidence codes: IEA electronic annotation

Genes annotated directly: involved in, IEA (5):
- adora1a
- adora1b (adenosine A1 receptor b)
- adora3a.1 (adenosine A3 receptor a.1)
- adora3a.2 (adenosine A3 receptor a.2)
- adorb1a (adenosine receptor B1a)

GO term: G protein-coupled adenosine receptor signaling pathway
The series of molecular signals generated as a consequence of a receptor binding to extracellular adenosine and transmitting the signal to a heterotrimeric G-protein complex to initiate a change in cell activity.
Identifier: GO:0001973
Synonyms: adenosine receptor signaling pathway, G-protein coupled; adenosine receptor signalling pathway; P1 receptor signaling pathway
Parent terms: is a G protein-coupled purinergic receptor signaling pathway
